# Prolonged Pregnancy

Organism: Rattus norvegicus
Source: Rat Genome Database disease ontology annotations
Evidence codes: ISO sequence orthology

A term used to describe pregnancies that exceed the upper limit of a normal gestational period. In humans, a prolonged pregnancy is defined as one that extends beyond 42 weeks (294 days) after the first day of the last menstrual period (MENSTRUATION), or birth with gestational age of 41 weeks or more.

Genes annotated directly (1):
- Erf (Ets2 repressor factor): ISO from ClinVar PMID:25741868

Identifier: DOID:9002082
Synonyms: post term pregnancy; post-term pregnancy; postterm pregnancy; Prolonged Pregnancies
Parent terms: is a Pregnancy Complications
